Gene set: ddx1
Species: Homo sapiens
Database: Harmonizome dataset GeneRIF Biological Term Annotations
Description: DEAD (Asp-Glu-Ala-Asp) box helicase 1. DEAD box proteins, characterized by the conserved motif Asp-Glu-Ala-Asp (DEAD), are putative RNA helicases. They are implicated in a number of cellular processes involving alteration of RNA secondary structure such as translation initiation, nuclear and mitochondrial splicing, and ribosome and spliceosome assembly. Based on their distribution patterns, some members of this family are believed to be involved in embryogenesis, spermatogenesis, and cellular growth and division. This gene encodes a DEAD box protein of unknown function. It shows high transcription levels in 2 retinoblastoma cell lines and in tissues of neuroectodermal origin. [provided by RefSeq, Jul 2008] (NCBI Entrez Gene Database, 1653)
Set type: biological term
Association: gene-biological term associations from literature-supported statements describing functions of genes
Measurement: association by literature curation

Genes (9):
- DDX1 (DEAD-box helicase 1)
- KHSRP (KH-type splicing regulatory protein)
- MYC (MYC proto-oncogene, bHLH transcription factor)
- MYCN (MYCN proto-oncogene, bHLH transcription factor)
- NBAS (NBAS subunit of NRZ tethering complex)
- RTCB (RNA 2',3'-cyclic phosphate and 5'-OH ligase)
- RTRAF (RNA transcription, translation and transport factor)
- TSLIG1 (tRNA splicing ligase complex subunit 1)
- TSLIG3B (tRNA splicing ligase complex subunit 3B)
